Set: Gorlin syndrome ORPHA:377
Species: Homo sapiens
Database: Enrichr library Orphanet Augmented 2021
Set type: genes associated with a disease
Resource: http://www.orphadata.org/

Genes (103):
ADGRL1 AMER1 ANO8 APC2 ARHGAP33 ARHGEF25 ARID1A ARID1B AXIN2 BCL9 BRSK1 BSN CABIN1 CACNA2D2 CASTOR2 CASTOR3P CCDC136 CELSR2 CIC CLIP3 CLSTN3 CNTNAP1 CRAMP1 CRB2 CREBBP
CRTC1 DCHS1 DDX17 DLG4 EHMT2 EP300 EP400 GTF3C1 HECTD4 HERC2 HTT IFT140 KANSL1 KCNC1 KDM3B KDM4B KDM5C KMT2B KMT2D LLGL1 LRRC4B MAML1 MAP3K12 MAPK8IP3 MED12
MEGF8 MTA1 MTOR MUM1 NISCH NLGN2 NLGN3 NUMA1 NUTM2D OBSCN PIANP PIP4K2B PKD1 PKD1P6 PKNOX2 PLCG1 POGZ PRR12 PRRC2A PRRC2B PTCH1 PTCH2 PTPRS QRICH2 RAI1
RERE RPTOR SARM1 SEMA6C SH2B1 SIN3B SKI SMARCA4 SMARCC2 SMG6 SPTAN1 SRCAP SRRM2 STARD9 SUFU SYNGAP1 TMEM94 TNKS TRO TRRAP TSC1 TSC2 WDR27 YLPM1 ZC3H7B
ZMYM3 ZNF445 ZNF609
